CDP-diacylglycerol-glycerol-3-phosphate 3-phosphatidyltransferase activity
Drosophila melanogaster, Gene Ontology annotations

Catalysis of the reaction: sn-glycerol 3-phosphate + CDP-diacylglycerol = 3-(3-sn-phosphatidyl)-sn-glycerol 1-phosphate + CMP + H+.

Identifier: GO:0008444
Parent terms: is a CDP-alcohol phosphatidyltransferase activity
Aspect: molecular function
Evidence codes: IBA biological aspect of ancestor; IEA electronic annotation; ISS sequence or structural similarity

Genes annotated directly (1):
- PGS1 (Phosphatidylglycerophosphate synthase 1): enables, IEA; ISS; IBA
